valyl-tRNA aminoacylation
Gallus gallus, Gene Ontology annotations

The process of coupling valine to valyl-tRNA, catalyzed by valyl-tRNA synthetase. The valyl-tRNA synthetase is a class-I synthetase. The activated amino acid is transferred to the 2'-OH group of a valine-accetping tRNA. The 2'-O-aminoacyl-tRNA will ultimately migrate to the 3' position via transesterification.

Identifier: GO:0006438
Parent terms: is a tRNA aminoacylation for protein translation
Aspect: biological process
Evidence codes: IBA biological aspect of ancestor; IEA electronic annotation

Genes annotated directly (1):
- LOC107049913: involved in, IEA; IBA
